Generalized osteoporosis
Homo sapiens, DisGeNET, all sources

UMLS: C4551680
Class: Disease or Syndrome

Score 0.1 to 0.3 (10):
CBS LMNA MEN1 MMP14 STAT1 GCM2 ZBTB20 TENT5A CDC73 SP7

Score below 0.1, mostly text-mined (3):
- MMP2 (matrix metallopeptidase 2)
- TNFRSF11B (TNF receptor superfamily member 11b)
- XYLT2 (xylosyltransferase 2)
